Organism: Danio rerio
Source: ZFIN single-gene phenotypes, by affected structure or process
Aspect: zebrafish anatomy

Genes whose perturbation gives this phenotype (9):
- birc5a (baculoviral IAP repeat containing 5a): (morphology) y1Tg + MO1-birc5a + MO2-birc5a ZDB-PUB-070523-24
- fkrp (fukutin related protein): (blood vessel elliptic) y1Tg + MO1-fkrp ZDB-PUB-110921-31; (blood vessel decreased size) y1Tg + MO1-fkrp ZDB-PUB-110921-31
- fktn (fukutin): (blood vessel elliptic) y1Tg + MO2-fktn ZDB-PUB-110921-31; (blood vessel decreased size) y1Tg + MO2-fktn ZDB-PUB-110921-31
- grik5 (glutamate ionotropic receptor kainate type subunit 5): (decreased thickness) la116Tg + MO1-grik5 ZDB-PUB-190305-2; (dilated) la116Tg + MO1-grik5 ZDB-PUB-190305-2; (constricted) la116Tg + MO1-grik5 ZDB-PUB-190305-2
- kmt2d (lysine methyltransferase 2D): (increased diameter) kmt2d<zy59/zy59>; la116Tg ZDB-PUB-190904-3
- krit1 (KRIT1 ankyrin repeat containing): (unlumenized) krit1<ty219c/ty219c>; y1Tg (AB) ZDB-PUB-101018-2
- pdx1 (pancreatic and duodenal homeobox 1): (increased diameter) pdx1<uh10/uh10>; y1Tg ZDB-PUB-200307-17
- pld1a (phospholipase D1a): (decreased amount) zn1Tg + MO2-pld1a ZDB-PUB-090429-1
- rnf213a (ring finger protein 213a): (blood vessel increased branchiness) y1Tg + MO3-rnf213a + MO4-rnf213a ZDB-PUB-110803-33; (blood vessel increased branchiness) y1Tg + MO1-rnf213a + MO2-rnf213a ZDB-PUB-110803-33

Phenotype: inner optic circle
Vessel that circles the inner rim of the optic capsule.  The inner optic circle drains ventrally into the optic vein and dorsally into the dorsal ciliary vein.
Identifier: ZFA:0005054
Synonyms: IOC
Parent terms: is a anatomical entity; is a artery; is a ocular blood vessel
